Vascular Smooth Muscle Cell Vasodilation in Brain
Homo sapiens, Enrichr library Elsevier Pathway Collection

Set type: genes taking part in a curated pathway
Resource: http://www.transgene.ru/disease-pathways/

Genes (29):
- ACE (angiotensin I converting enzyme)
- AGT (angiotensinogen)
- AGTR1 (angiotensin II receptor type 1)
- BDKRB2 (bradykinin receptor B2)
- CALCA (calcitonin related polypeptide alpha)
- CALCRL (calcitonin receptor like receptor)
- CRCP (CGRP receptor component)
- EDN1 (endothelin 1)
- EDNRA (endothelin receptor type A)
- GNA11 (G protein subunit alpha 11)
- GNAI1 (G protein subunit alpha i1)
- GNAI2 (G protein subunit alpha i2)
- GNAI3 (G protein subunit alpha i3)
- GNAQ (G protein subunit alpha q)
- GNAS (GNAS complex locus)
- HTR1A (5-hydroxytryptamine receptor 1A)
- HTR1B (5-hydroxytryptamine receptor 1B)
- HTR1D (5-hydroxytryptamine receptor 1D)
- HTR2A (5-hydroxytryptamine receptor 2A)
- ITPR1 (inositol 1,4,5-trisphosphate receptor type 1)
- KNG1 (kininogen 1)
- MME (membrane metalloendopeptidase)
- MYLK (myosin light chain kinase)
- PLCB1 (phospholipase C beta 1)
- PLCB3 (phospholipase C beta 3)
- RAMP1 (receptor activity modifying protein 1)
- RASGRF1 (Ras protein specific guanine nucleotide releasing factor 1)
- RHOA (ras homolog family member A)
- ROCK1 (Rho associated coiled-coil containing protein kinase 1)
